Organism: Homo sapiens
Source: GenCC gene-disease validity submissions

Genes (1):
- RAB3GAP2 (RAB3 GTPase activating non-catalytic protein subunit 2): definitive (autosomal recessive, G2P) PMID:16532399 PMID:29419336

Disease: Martsolf syndrome 1
Identifier: MONDO:8000008
